Organism: Homo sapiens
Source: Alliance of Genome Resources disease annotations
Evidence codes: IEA electronic annotation

Associated genes (1):
- MAPT (microtubule associated protein tau): implicated via orthology, IEA based on Mapt (Rno)

Disease: acromegaly
A disease of metabolism that has material basis in excessive growth hormone production which results in enlargement located in limb.
Identifier: DOID:2449
Synonyms: Inappropriate GH Secretion Syndrome (Acromegaly); Inappropriate Growth Hormone Secretion Syndrome (Acromegaly); somatotropin hypersecretion syndrome (acromegaly); somatotropin hypersecretion syndromes (acromegaly)
Parent terms: is a hyperpituitarism; is a Endocrine Bone Diseases
